DNA binding domain binding (GO:0050692)
Mus musculus, miEAA, GO Annotations indirect mature

microRNAs (6):
mmu-miR-181a-5p mmu-miR-27b-3p mmu-miR-7b-5p mmu-miR-124-3p mmu-miR-146a-5p mmu-miR-27a-3p
